sucrose degradation
Homo sapiens, Harmonizome dataset HumanCyc Pathways

The chemical reactions and pathways resulting in the breakdown of sucrose, the disaccharide fructofuranosyl-glucopyranoside. (Gene Ontology, GO_0005987)

Link: http://humancyc.org/HUMAN/NEW-IMAGE?type=PATHWAY&object=PWY66-373
Set type: pathway
Association: protein-pathway associations from curated pathways
Measurement: association by literature curation

Genes (8):
ALDOA, ALDOB, ALDOC, GALM, KHK, SI, TKFC, TPI1
